Gene set: NCIH716
Species: Homo sapiens
Database: Harmonizome dataset CCLE Cell Line Gene CNV Profiles
Set type: cell line
Association: gene-cell line associations by copy number variation of gene across cell lines
Measurement: copy number variation by microarray

High copy number (689):
MTSS1, NDUFB9, TATDN1, LINC00964, ZNF572, SQLE, WASHC5, MRPL13, DEPTOR, TRIB1, COL14A1, ATE1, LINC00861, NSMCE2, FGFR2, LRRC31, ANKRD20A9P, PCAT1, LRATD2, MIR1468, SPIN4, ARHGEF9, CCSER1, LINC01278, CASC8,
CTAGE6, POU5F1B, AGMO, MIR1204, GTF2H2, LOC647859, ENTPD6, DOCK10, SYNDIG1, FLJ33581, GGTLC1, PYGB, VSX1, ACSS1, LOC284798, CST7, APMAP, NCOR1P1, CST2, CST5, CST1, MIR663A, MIR663AHG, CST9L, NANP,
CST4, CST9, CST3, FAM182B, CSTL1, CST11, CST13P, MYC, ABHD12, NAIP, ZNF337, GZF1, NAPB, NXT1, LINC00656, CST8, CD93, NINL, ACTR3BP5, MAPK10, LINC00999, ZXDB, LIN52, SEPTIN14P20, ZXDA,
TPSG1, CACNA1H, TPSB2, TPSAB1, GNPTG, BAIAP3, TSR3, UBE2I, TPSD1, C1QTNF8, SSTR5, SSTR5-AS1, SOX8, CCND2, LMF1, ECHDC3, USP6NL, RPP38, RPP38-DT, FAAH2, CRAMP1, PPIAP30, LINC00710, SFTA1P, UNKL,
ZDHHC20, MICU2, SKA3, SAP18, CELF2-AS2, MRPL57, OLAH, ACBD7, MINDY3, MIPEPP3, AMER2, CADPS, MIR4480, C1QTNF9, UPF2, LINC00424, LOC283070, SPATA13-AS1, MIR2276, SPATA13, UGT2B15, SACS, CAMK1D, SGCG, RNU6-67P,
ASB12, AMER1, ATP12A, MCM10, GUSBP9, PHYH, UCMA, GJD4, FGF9, FAM171A1, NMT2, SHISA2, TMEM204, MIR3177, RNF6, JPT2, NTSR1, LINC00838, UQCC4, GINS1, CIAO3, ANTKMT, HAGHL, METRN, CCDC78,
PABPC3, CDK8, CELF2, LINC00029, LINC01056, NUDT5, LYZL2, GNG13, PRR25, NRP1, MAP3K8, MIR662, CHTF18, AQP7, ITGA8, RPUSD1, ITGB1, PROSER2-AS1, PROSER2, LATS2, TPTE2P1, PARP4, FAM234A, TNFRSF19, ARHGDIG,
RGS11, LINC00327, SEPTIN7P9, C1QTNF9B, PCOTH, CUBN, UBE3A, MTRNR2L7, APBB1IP, CCDC3, FAM238B, FAM238A, PDSS1, ZEB1-AS1, MIR1265, LINC00659, GAD2, MIPEP, ZNF33A, MTMR8, RAB18, OGFR, MRGBP, PTF1A, TCFL5,
COL9A3, DPH3P1, DIDO1, BHLHE23, PCMTD2, GID8, MSRB2, OPTN, SLC17A9, CDNF, BASP1P1, SUV39H2, HELZ2, HSPA14, XPO4, FZD8, MIR4683, KIF5B, HAR1B, IFT140, HAR1A, MPG, CLCN7, CCDC154, FBXL16,
SLC46A3, ARL5B, NSUN6, PRPF18, BEND7, LOC100134868, MTPAP, PRSS27, MIR124-3, CDC123, RSU1, MSLN, JCAD, ZNF33BP1, MTRNR2L4, OR2C1, ZNF174, ZSCAN32, ZNF597, NAA60, C16orf90, MTMR6, SOX18, C20orf204, LOC100130992,
EBLN1, PPDPF, LKAAEAR1, RGS19, MYO3A, NPBWR2, YME1L1, MASTL, LRRC37A6P, ACBD5, ZNF512B, UCKL1-AS1, PRPF6, SAMD10, CPAP, TUBB8, PDIA2, HSD17B7P2, RAB26, SNORD60, MIR3180-5, MIR4516, NFX1, ZNF248, ST8SIA6-AS1,
PTCHD3, SRMS, FNDC11, PTK6, TRDMT1, NHLRC4, TCEA2, ZNF25, SPAG6, LOC100499489, AQP3, MIR4326, ARFGAP1, ZNF37A, EEF1A2, GTF3A, MTIF3, MYT1, FLJ16779, LINC00700, SEPHS1, NLRC3, YTHDF1, ARMC3, PTCHD3P1,
LOC63930, LNX2, EEF1AKMT1, DNAJC1, MIR604, MIR4499, PIGQ, GSX1, WASF3, POLR1D, CHRNA4, MIR3176, PRR35, GPR12, NME4, PGAP6, LOC100134368, SFMBT2, MIR5587, LINC00235, DECR2, DCLRE1C, AXIN1, CAPN15, MIR1225,
MIR4675, TELO2, FAM107B, PTX4, GMEB2, IGFALS, HAGH, SPSB3, NUBP2, HACD1, NKAIN4, BIRC7, MIR3196, EME2, MRPS34, NME3, ABI1, METTL26, WFIKKN1, MCRIP2, POMP, WDR90, WDR24, RHBDL1, STUB1,
JMJD8, RHOT2, MAPK8IP3, SLC39A12-AS1, ARHGAP12, TBC1D24, NTN3, TEDC2, PKD1, NOL6, MIR603, SLC39A12, MIR938, FAM182A, LYZL1, MIR3178, CEMP1, AMDHD2, ATP6V0C, NUP58, CCNF, ABCA17P, SPIN2B, TPD52L2, ABHD16B,
UCKL1, MIR647, MIR1914, MEFV, PSMA7, OR1F1, OR1F2P, ZNF200, RNF17, MIR1915HG, MIR1915, SS18L1, LSM14B, IFT38, TPTE2P6, MTG2, ZNF75A, LINC00921, TIGD7, ZNF263, SLC7A1, SKIDA1, COMMD3, MIR941-4, MIR941-3,
MIR941-2, MIR941-1, SLCO4A1-AS1, SLCO4A1, LINC00200, DNAJC5, GPR158-AS1, CDX2, ZGPAT, ITIH5, MLST8, COL20A1, CASKIN1, TRAF7, SNORA10, SNORA64, RPS2, SNHG9, SNORA78, NDUFB10, MSRB1, RPL3L, NPW, ZNF598, GFER,
NTHL1, NHERF2, SYNGR3, NOXO1, RNF151, TBL3, HS3ST6, FAHD1, LINC00254, CHMP5, VIM, LUC7L, MIR1257, MEIOB, ANKRD26, RASL11A, SNORA27, SNORD102, RPL21, MIR133A2, MIR1-1HG, CRMA, MIR1-1, OTUD1, SLX4,
DNASE1, ITIH2, KIN, ATP5F1C, MTUS2-AS1, TAF3, GATA3-AS1, GATA3, ZNF438, FRMD4A, MRPL28, RAB11FIP3, PRKCQ-AS1, KLF6, DNASE1L2, E4F1, BRICD5, PGP, ECI1, UBL3, PRKCQ, LOC100129055, NEBL-AS1, PDX1, PAN3-AS1,
URAD, ARHGAP21, ZSCAN10, ZNF213, ZNF205, ZNF205-AS1, PAN3, PRSS21, SRRM2, ELOB, FLT1, FLYWCH2, ZG16B, PRSS30P, PRSS41, PRSS33, FLYWCH1, KREMEN2, SRRM2-AS1, DIP2C-AS1, MIR5699, IDI2-AS1, IDI1, SPIN2A, ATP10A,
RAB40C, IDI2, GTPBP4, WDR37, CACNB2, CREM, PRSS22, KCNQ2, BAG1, SPINK4, BMI1, COMMD3-BMI1, PRTFDC1, SUGT1P1, HRH3, THNSL1, ENKUR, ARFRP1, TNFRSF6B, IL17D, IFT88, RTEL1, RTEL1-TNFRSF6B, STMN3, ST8SIA6,
GJB6, USP12, C10orf67, MKX, ANKRD18B, B4GALT1, POLR3K, CRYL1, MEDAG, LINC00544, MIR4717, MIR940, RNPS1, MIR3677, ABCA3, LINC00297, ADARB2-AS1, TEX26-AS1, LINC00457, LINC00398, NEBL, TSC2, PITRM1-AS1, PITRM1, LIME1,
SLC2A4RG, ZEB1, KATNAL1, CLDN9, CLDN6, TNFRSF12A, HCFC1R1, PAQR4, PKMYT1, GREP1, BICDL2, LOC100128770, THOC6, MMP25, IL32, GJA3, GJB2, LARP4B, SMU1, PLXDC2, MIR4758, EPC1, IL15RA, ANKRD16, FBH1,
ADARB2, LOC399715, ATP5F1EP2, MIR3155A, MIR3155B, CUL2, RBM17, IL2RA, ODAD2, RBBP8NL, RNU6-78P, HSPH1, RXFP2, RNU6-52P, TUBA3C, MLLT10, RFC3, CREBBP, RPS21, CABLES2, TRAP1, GDI2, ZAR1L, MPP7, SNRNP25,
MEIG1, LINC00426, HMGB1, USPL1, C1QL3, NPRL3, ZMYND11, LINC00421, ANKRD26P3, N4BP2L1, MICOS10P1, N4BP2L2-IT2, N4BP2L2, MTUS2, ZBTB46, LINC00707, OSBPL2, BAMBI, LINC00442, LINC00837, PRSS3, ANXA2P2, GATA5, PTENP1, RHBDF1,
CD320, UCN3, TUBAL3, WAC-AS1, CALML5, UBAP1, LINC00701, CALML3, NET1, BRCA2, PFKP, PFKFB3, ADRM1, PSPC1, TAF4, LAMA5, DCAF12, ASB13, ALOX5AP, CIMIP2B, PTER, ATP8B5P, FLT3, RUSC2, ADCY9,
WAC, KL, RNU6-76P, PIP4K2A, PDS5B, STARD13-AS, STAM, ATP8A2, LINC00423, SMIM22, ROGDI, DIP2C, MPHOSPH8, MIR646HG, AKR1C8, CORO7, CORO7-PAM16, VASN, PAM16, GLYR1, UBN1, PARD3, HBA1, HBM, HBA2,
HBQ1, EDN3, ZMYM2, MIR4667, TESK1, CD72, TASOR2, SNORD121A, KIF24, SEC61A2, AKR1C4, UBE2R2, CDH26, OPRL1

Low copy number (663):
KANSL1, PLAAT5, PLAAT2, PLAAT4, SLC22A9, LGALS12, SLC22A25, SNHG1, SNORD28, SLC3A2, SNORD25, CHRM1, TMEM223, SNORD27, SNORD29, SNORD22, SNORD31, TAF6L, MIR548H4, POLR2G, SNORD26, SLC22A6, SNORD30, TMEM179B, ZBTB3,
CCDC86, PTGDR2, MS4A10, AHNAK, SCGB1D1, SCGB1D2, SCGB2A1, TUT1, SCGB1A1, EEF1G, SCGB1D4, FADS2, FTH1, FADS3, BEST1, DAGLA, MIR1908, RAB3IL1, OR5AK4P, OR5AK2, MIR611, FEN1, TMEM258, FADS1, LRRC55,
APLNR, WDR74, STX5, NXF1, SLC22A8, PRG3, SSRP1, P2RX3, CNOT12, PRG2, TIMM10, SLC43A1, RPLP0P2, HNRNPUL2-BSCL2, TTC9C, GNG3, BSCL2, LRRN4CL, HNRNPUL2, C11ORF48, ROM1, UQCC3, B3GAT3, UBXN1, SNORA57,
CSKMT, GANAB, INTS5, EPB41L2, TYSND1, ZFAND3, PPA1, ANKRD27, NPFFR1, SAR1A, SLC22A10, PRPF19, TMEM138, DDB1, SYT7, TKFC, MIR4488, SLC15A3, MS4A15, MS4A7, MS4A8, TMEM216, TMEM132A, TMEM109, MS4A13,
CPSF7, VWCE, ZP1, MS4A5, MS4A6E, LRRC10B, LINC00301, CYB561A3, OR5AP2, MYRF, OR5AR1, MYRF-AS1, OR9G1, OR5M1, OR9G9, ASRGL1, OR9G4, OR8I2, OR8H2, OR8K5, OR8J3, OR8H3, OR5AS1, OR5L2, OR7E5P,
OR5F1, OR10AG1, TRIM51, OR5D18, OR5D16, OR4A5, SAXO4, CDYL, MS4A14, CD5, OR5L1, OR5D14, OR5D13, MIR4475, MIR4540, ORM2, SDHAF2, OR4C46, ZDHHC5, SERPING1, SMTNL1, MIR130A, YPEL4, CLP1, TMX2,
CTNND1, MED19, SELENOH, BTBD18, PAX5, SLC43A3, RTN4RL2, EML3, MTA2, MS4A6A, OOSP2, MS4A3, OR4C16, OR4C15, OR4A16, OR4A15, OR5W2, OR5I1, OR5T1, OR5T3, OR8K1, OR5T2, OR5M8, OR5M9, OR5M3,
OR8H1, OR8K3, OR5M11, OR8U3, OR8J1, OR8U1, OR5M10, PTPRD, NODAL, UNC5B-AS1, PRF1, EIF4EBP2, PCBD1, SGPL1, SLC22A24, MACROH2A2, SMAD1, AIFM2, SLC29A3, MS4A12, OR5J2, MS4A4A, VPS37C, GRHPR, EBLN3P,
GLYATL1, PATL1, TCN1, OR4D9, MIR3162, OR4D11, OSBP, OR10V1, MRPL16, GLYAT, GLYATL2, ZFP91-CNTF, ZFP91, CNTF, LPXN, TMX2-CTNND1, OR5B21, UBE2L6, OR5B12, OR5B2, OR5B3, OR5B17, OR9Q2, OR10Q1, OR1S1,
OR1S2, OR10W1, OR9I1, OR6Q1, MS4A2, TRIM51HP, OR4D10, MIR4476, PALD1, MIR421, FAM226A, UPRT, PHKA1, TSIX, CDX4, SLC16A2, MIR374C, MIR384, TGIF2LX, FTX, TENT5D, FAM226B, XIST, MAGEE1, FGF16,
ZCCHC13, CHIC1, MIR374A, MAP2K4P1, NAP1L6P, NAP1L3, NAP1L2, PABPC1L2A, VSIR, MIR374B, RLIM, PABPC1L2B, MIR545, PBDC1, HCG9, CD6, SCGB2A2, MS4A1, INCENP, TRMT10B, EXOSC3, LOC283194, PREX2, FAM111A, FAM111B,
OR10V2P, STX3, MPEG1, DTX4, CBLIF, OR4D6, OR5A2, OR5AN1, OR5A1, NEXMIF, TBATA, MMP20, MMP3, MMP27, WTAPP1, MMP10, MMP1, MMP8, GBP3, OR9Q1, FAM133A, MIR548M, TTC3P1, SH3BGRL, MAGEE2,
CPXCR1, RTL3, P2RY10, MIR4328, JPX, PLAAT3, LOC643486, TOMM5, ZBTB5, MMP12, FAM95C, MMP13, C10orf105, CRHR1, BRWD3, ITGB1BP2, LINC00891, LOC100132741, OGT, TAF1, GJB1, INGX, HMGN5, OR8U8, LPAR4,
YIPF6, RPS4X, NONO, ZMYM3, PHACTR1, FBXO10, DCUN1D5, ALDH1B1, IGFBPL1, MMP7, GMDS-DT, FAM201A, LAS1L, FRMD8P1, ZNF711, POF1B, UBE2DNL, POU3F4, ZCCHC7, EFNB1, IGBP1, TEX11, AWAT1, SLC7A3, PJA1,
ARR3, GDPD2, DLG3, KIF4A, RAB41, PDZD11, NALF2, SNX12, ZDHHC15, GPR174, ITM2A, IL2RG, ERCC6L, ABCB7, FOXO4, CXorf65, CITED1, CXCR3, PIN4, RPS26P11, GCNA, PGA5, DENND1A, IDO2, POLR1E,
DCAF10, ANKRD18A, ZC3H12B, ZC4H2, LRRC37A4P, SATL1, SLC25A51, TRIM48, STARD8, MIR676, P2RY4, ATRX, FLJ44635, PRDM15, NLGN3, MED12, LRRC20, SPATA31A3, FAM74A3, ZNF658, AR, KCTD8, CYLC1, PABPC5, AWAT2,
UNC5B, FRMPD1, EDA2R, MIR223, OTUD6A, HDAC8, KLHL4, PPM1L, HLA-DQA1, CHM, APOOL, HDX, RTL5, TAFA2, TBX22, VAV2, KCNMA1, HEPH, FAM74A1, DYNC2H1, VSIG4, RPA4, CHGB, LOC643406, PROKR2,
TMEM230, PCNA, PCNA-AS1, TRMT6, CDH23, FOXD4, GPCPD1, MSN, SHB, LINC01433, ADRA1D, SLC23A2, PRNT, PRND, PRNP, BTBD3, FAM110A, BMP2, SEL1L2, ESF1, NDUFAF5, CNTNAP3, FKBP1A, RAD21L1, SIRPD,
CRLS1, MCM8, LRRN4, OPHN1, RRAGA, SHLD1, SLC35E2B, MMP23B, HAO1, LINC00658, TMX4, MIR3152, SNAPC3, SDCBP2-AS1, FKBP1A-SDCBP2, SDCBP2, NSFL1C, SIRPB2, SNAP25, ANKEF1, LAMP5, ISM1-AS1, TGM6, ZNF343, SNORD119,
SNRPB, MIR103B2, MIR103A2, PANK2, SNORD57, MIR1292, NOP56, SNORD110, SNORD56, SNORD86, SNORA51, C20orf141, CPXM1, TMEM239, PCED1A, DDRGK1, SLC4A11, FASTKD5, UBOX5, UBOX5-AS1, AVP, OXT, MRPS26, GNRH2, SNPH,
TMEM74B, PSMF1, GFRA4, LOC642929, RPS6, SCARNA8, AQP7P3, PLIN2, PDYN, CDS2, MKKS, RPS6KA6, ISM1, SLC52A3, LOC339593, JAG1, INSL4, LZTS3, ITPA, VPS16, TCF15, SRXN1, C20orf202, SPEF1, CENPB,
FAM27B, CER1, ADAM33, UHRF2, TPD52L3, IL33, MIR4665, RANBP6, MLANA, TASP1, LINC01235, PTGER4P2-CDK2AP2P2, MMP23A, FERMT1, CDC25B, HAUS6, AP5S1, RLN2, RNF24, SMOX, CD274, NCKAP5, TGM3, ATRN, IDH3B,
DNAAF9, EBF4, CSNK2A1, ADISSP, INSL6, AQP7P1, DGAT2L6, SIGLEC1, ERMP1, ZDHHC21, LOC100289473, BRD10, STK35, SIRPA, DENND4C, MIR101-2, PSIP1, MPDZ, ANGPT4, SIRPG, PTPRA, SNAP25-AS1, HSPA12B, SCRT2, EDA,
RIC1, ACER2, PAK5, PDCD1LG2, TTC39B, RASSF2, TMC2, SLX4IP, LOC389705, PLPP6, FLRT3, ADAMTS14, LINC00583, GLIS3-AS1, CDC37L1, TYRP1, RSPO4, NHSL2, DMAC1, ANKRD40, RNF7, RASA2, GRK7, CCDC171, ZNG1A,
SPTLC3, RLN1, KIF16B, LUC7L3, PXYLP1, PLCB4, ATP1B3, TMEM92, SAMD14, PDK2, MIR1207, DLX3, DLX4, LOC642236, FAM117A, SLC35B1, XRN1, TAC4, FLJ45513, KAT7, H1-9P, COL1A1, SGCA, PPP1R9B, ATR,
SOX14, CLDN18, RSAD1, CHAD, ACSF2, EPN3, SPATA20, MYCBPAP, CACNA1G-AS1, SPATA6L, ADAMTSL1, DBR1, MRPL27, LRRC59, EME1, A4GNT, TRIM42, PRR23B, FOXL2, FOXL2NB, PRR23A, ANKRD20A1, LURAP1L, PISRT1, SPSB4,
ABCC3, XYLT2, MRAS, TOB1, WFIKKN2, TOB1-AS1, ESYT3, PUM3, KCNV2, VLDLR, SLC25A36, LOC284080, BPESC1
